Organism: Mus musculus
Source: Enrichr library MGI Mammalian Phenotype 2017
Set type: genes associated with a phenotype

Genes (22):
Afdn Cops3 Cripto Dad1 E4f1 Eif4g2 Epb41l5 Fermt2 Gpx4 Hsp90b1 Mbtps1 Myh9 Nr5a2 Pelo Pisd Ppp1r8 Pprc1 Rac1 Tsix Wls Wnt3 Zfp568

Set: MP:0001674 abnormal germ layer development
